# autosomal recessive congenital ichthyosis 4B

Organism: Homo sapiens
Source: GenCC gene-disease validity submissions

Genes (1):
- ABCA12 (ATP binding cassette subfamily A member 12): strong (autosomal recessive, Genomics England PanelApp); supportive (autosomal recessive, Orphanet) PMID:19179616 PMID:20301593; definitive (autosomal recessive, G2P) PMID:12915478 PMID:15756637

Identifier: MONDO:0009443
